# G protein-coupled serotonin receptor signaling pathway

Organism: Mus musculus
Source: Gene Ontology annotations
Aspect: biological process
Evidence codes: IEA electronic annotation; IMP mutant phenotype; ISO sequence orthology; ISS sequence or structural similarity

The series of molecular signals generated as a consequence of a G protein-coupled serotonin receptor binding to one of its physiological ligands.

Genes annotated directly (7):
- Drd4 (dopamine receptor D4): involved in, IEA
- Gnaz (guanine nucleotide binding protein, alpha z subunit): acts upstream of or within, IMP PMID:15931062
- Htr2a (5-hydroxytryptamine (serotonin) receptor 2A): involved in, IEA; ISO
- Htr2b (5-hydroxytryptamine (serotonin) receptor 2B): involved in, ISS; IEA; ISO
- Htr2c (5-hydroxytryptamine (serotonin) receptor 2C): involved in, IEA; ISO
- Htr6 (5-hydroxytryptamine (serotonin) receptor 6): involved in, IEA
- Htr7 (5-hydroxytryptamine (serotonin) receptor 7): involved in, IEA

Further genes annotated to more specific terms (14):
Hrh1, Gnao1, Gna11, Htr1a, Htr1d, Htr1b, Gnai1, Htr5a, Htr5b, Gnaq, Oxgr1, Plcb3, Htr4, Htr1f

Identifier: GO:0098664
Synonyms: G-protein coupled serotonin receptor signaling pathway
Parent terms: is a G protein-coupled receptor signaling pathway
Child terms with annotated genes: adenylate cyclase-inhibiting serotonin receptor signaling pathway (9); phospholipase C-activating serotonin receptor signaling pathway (9)
